# Alobar Holoprosencephaly

Organism: Homo sapiens
Source: DisGeNET, all sources
Class: Congenital Abnormality

Score 0.3 or more (15):
- GAS1 (growth arrest specific 1)
- GLI2 (GLI family zinc finger 2)
- NODAL (nodal growth differentiation factor)
- SHH (sonic hedgehog signaling molecule)
- SIX3 (SIX homeobox 3)
- CRIPTO (cripto, EGF-CFC family member)
- TGIF1 (TGFB induced factor homeobox 1)
- PTCH1 (patched 1)
- FGF8 (fibroblast growth factor 8)
- ZIC2 (Zic family zinc finger 2)
- FOXH1 (forkhead box H1)
- DLL1 (delta like canonical Notch ligand 1)
- CDON (cell adhesion associated, oncogene regulated)
- TWSG1 (twisted gastrulation BMP signaling modulator 1)
- DISP1 (dispatched RND transporter family member 1)

Score below 0.1, mostly text-mined (1):
- KMT2D (lysine methyltransferase 2D)

UMLS: C0431363
